Organism: Drosophila melanogaster
Source: Gene Ontology annotations
Aspect: biological process
Evidence codes: IEA electronic annotation; IMP mutant phenotype

Genes annotated directly (1):
- Rala (Ras-like protein A): involved in, IMP PMID:10427090

Genes annotated directly: involved in, IEA (4):
- mwh (multiple wing hairs)
- Frl (Formin-like)
- trc (tricornered)
- wts (warts)

Further genes annotated to more specific terms (72):
14-3-3epsilon, Abl, bnk, bsk, Cad86C, capt, CG14427, cta, dar1, dia, Dok, dpp, dyl, ed, FER, fog, fry, G9a, GM130, hop, htl, kat-60L1, lva, m, me31B,
Mer, mey, mir-210, Moe, msn, Mtl, mys, Naus, neo, nudC, nudE, nullo, nyo, ovo, parvin, pav, pbl, PDZ-GEF, PlexB, Pten, pyd, Rab1, Rab11, Rab35, Rac1,
Rac2, Rap1, raw, Rho1, RhoBTB, RhoGEF2, RhoL, rib, Rok, Sar1, scaf, Sec23, Shark, sktl, slpr, spas, tsl, ttk, tyn, upd1, WASp, zye

GO term: regulation of cell morphogenesis
Any process that modulates the frequency, rate or extent of cell morphogenesis. Cell morphogenesis is the developmental process in which the shape of a cell is generated and organized.
Identifier: GO:0022604
Parent terms: is a regulation of anatomical structure morphogenesis
Regulates: regulates cell morphogenesis
Child terms with annotated genes: regulation of cell shape (54); positive regulation of cell morphogenesis (11); regulation of apical constriction involved in ventral furrow formation (3); regulation of neuron projection arborization (7); regulation of dendrite extension (1); regulation of lamellipodium morphogenesis (1)
